Organism: Homo sapiens
Source: miEAA, miRBase Chromosomes mature

microRNAs (96):
hsa-miR-9901, hsa-miR-11401, hsa-miR-8065, hsa-miR-1972, hsa-miR-5587-5p, hsa-miR-6771-3p, hsa-miR-3176, hsa-miR-6769a-3p, hsa-miR-6511b-3p, hsa-miR-3179, hsa-miR-3680-3p, hsa-miR-6504-5p, hsa-miR-193b-5p, hsa-miR-4722-3p, hsa-miR-6506-5p, hsa-miR-6773-5p, hsa-miR-6511a-3p, hsa-miR-6863, hsa-miR-12128, hsa-miR-4719, hsa-miR-4519, hsa-miR-365a-3p, hsa-miR-3178, hsa-miR-3182, hsa-miR-4516,
hsa-miR-5093, hsa-miR-6768-3p, hsa-miR-3180-5p, hsa-miR-6774-5p, hsa-miR-5189-5p, hsa-miR-3177-3p, hsa-miR-1273h-3p, hsa-miR-662, hsa-miR-3180-3p, hsa-miR-138-5p, hsa-miR-6773-3p, hsa-miR-6504-3p, hsa-miR-4718, hsa-miR-5189-3p, hsa-miR-140-5p, hsa-miR-3181, hsa-miR-6767-5p, hsa-miR-6859-5p, hsa-miR-6862-3p, hsa-miR-1225-3p, hsa-miR-4721, hsa-miR-6771-5p, hsa-miR-6768-5p, hsa-miR-1538, hsa-miR-365a-5p,
hsa-miR-4717-5p, hsa-miR-4518, hsa-miR-6511b-5p, hsa-miR-3935, hsa-miR-548h-5p, hsa-miR-6126, hsa-miR-4720-5p, hsa-miR-6770-3p, hsa-miR-6775-3p, hsa-miR-3177-5p, hsa-miR-484, hsa-miR-6770-5p, hsa-miR-1273h-5p, hsa-miR-3680-5p, hsa-miR-1910-5p, hsa-miR-7854-3p, hsa-miR-6511a-5p, hsa-miR-3180, hsa-miR-1910-3p, hsa-miR-4717-3p, hsa-miR-548w, hsa-miR-6774-3p, hsa-miR-140-3p, hsa-miR-3677-3p, hsa-miR-6769a-5p,
hsa-miR-6862-5p, hsa-miR-762, hsa-miR-5587-3p, hsa-miR-328-5p, hsa-miR-6506-3p, hsa-miR-4720-3p, hsa-miR-6859-3p, hsa-miR-3677-5p, hsa-miR-4517, hsa-miR-138-2-3p, hsa-miR-940, hsa-miR-6775-5p, hsa-miR-3670, hsa-miR-6772-3p, hsa-miR-1225-5p, hsa-miR-8058, hsa-miR-6767-3p, hsa-miR-193b-3p, hsa-miR-6772-5p, hsa-miR-4722-5p, hsa-miR-328-3p

microRNA set: Chromosome 16
